Organism: Homo sapiens
Source: Harmonizome dataset GeneSigDB Published Gene Signatures
Set type: PubMedID
Association: gene-PubMedID associations by PubMedID of publication reporting gene signature
Measurement: association by data aggregation

Genes (39):
- CST6 (cystatin E/M)
- MAFB (MAF bZIP transcription factor B)
- SUGCT (succinyl-CoA:glutarate-CoA transferase)
- ZNF423 (zinc finger protein 423)
- KRTAP1-1 (keratin associated protein 1-1)
- ACAN (aggrecan)
- HGF (hepatocyte growth factor)
- CYP1B1 (cytochrome P450 family 1 subfamily B member 1)
- IRX3 (iroquois homeobox 3)
- SHISA2 (shisa family member 2)
- DLX5 (distal-less homeobox 5)
- BAALC (BAALC binder of MAP3K1 and KLF4)
- CSGALNACT1 (chondroitin sulfate N-acetylgalactosaminyltransferase 1)
- ITGA8 (integrin subunit alpha 8)
- SIX2 (SIX homeobox 2)
- LRRK1 (leucine rich repeat kinase 1)
- COLEC12 (collectin subfamily member 12)
- CHI3L1 (chitinase 3 like 1)
- DNER (delta/notch like EGF repeat containing)
- LRRC32 (leucine rich repeat containing 32)
- SORBS2 (sorbin and SH3 domain containing 2)
- HOXA5 (homeobox A5)
- VCAM1 (vascular cell adhesion molecule 1)
- F2RL1 (F2R like trypsin receptor 1)
- AKR1C3 (aldo-keto reductase family 1 member C3)
- LAMA4 (laminin subunit alpha 4)
- KCNN4 (potassium calcium-activated channel subfamily N member 4)
- FNDC1 (fibronectin type III domain containing 1)
- IFITM10 (interferon induced transmembrane protein 10)
- ITGA10 (integrin subunit alpha 10)
- IFI30 (IFI30 lysosomal thiol reductase)
- LIF (LIF interleukin 6 family cytokine)
- EGFLAM (EGF like, fibronectin type III and laminin G domains)
- EBF1 (EBF transcription factor 1)
- CRLF1 (cytokine receptor like factor 1)
- SMOC1 (SPARC related modular calcium binding 1)
- GASK1B (golgi associated kinase 1B)
- MEDAG (mesenteric estrogen dependent adipogenesis)
- SLC14A1 (solute carrier family 14 member 1 (Kidd blood group))

Set: 18637760-SuppTable1
Study: PMID:18637760
Link: http://genesigdb.org/genesigdb/signaturedetail.jsp?signatureId=18637760-SuppTable1
